Organism: Homo sapiens
Source: Harmonizome dataset Pathway Commons Protein-Protein Interactions
Set type: interacting protein
Association: protein-protein associations from low-throughput or high-throughput protein-protein interaction data
Measurement: association by data aggregation

Genes (13):
EED, TADA2A, PPARGC1A, SMARCA4, ATXN1, UBC, CDK19, RNF2, HDAC5, BMI1, SOX2, SIRT7, MAPK14

Gene list: MYEF2
myelin expression factor 2.  (NCBI Entrez Gene Database, 50804)
Link: http://www.ncbi.nlm.nih.gov/gene/50804
